Phenotype: Follicular hyperkeratosis
Species: Homo sapiens
Database: Human Phenotype Ontology gene annotations
Description: A skin condition characterized by excessive development of keratin in hair follicles, resulting in rough, cone-shaped, elevated papules resulting from closure of hair follicles with a white plug of sebum.
Identifier: HP:0007502
Synonyms: Hyperkeratosis follicularis
Parent terms: is a Hyperkeratosis

Genes with this phenotype in their diseases (32):
- FKBP14 (FKBP prolyl isomerase 14): Kyphoscoliotic Ehlers-Danlos syndrome due to FKBP22 deficiency (ORPHA:300179, very frequent); Ehlers-Danlos syndrome, kyphoscoliotic type, 2 (OMIM:614557, 5/7)
- KRT83 (keratin 83): Monilethrix (ORPHA:573, very frequent); monilethrix-3 (OMIM:621170, 2/2)
- COL6A1 (collagen type VI alpha 1 chain): Ullrich congenital muscular dystrophy 1A (OMIM:254090); Bethlem myopathy 1A (OMIM:158810, 1/1)
- RBP4 (retinol binding protein 4): progressive retinal dystrophy due to retinol transport defect (OMIM:615147, 2/2)
- SLC27A4 (solute carrier family 27 member 4): ichthyosis prematurity syndrome (OMIM:608649, 23/23)
- DSC3 (desmocollin 3): hereditary hypotrichosis with recurrent skin vesicles (OMIM:613102, 1/1)
- MBTPS2 (membrane bound transcription factor peptidase, site 2): keratosis follicularis spinulosa decalvans, X-linked (OMIM:308800); IFAP syndrome 1, with or without BRESHECK syndrome (OMIM:308205); Keratosis follicularis spinulosa decalvans (ORPHA:2340, frequent)
- KRT81 (keratin 81): Monilethrix (ORPHA:573, very frequent); monilethrix 2 (OMIM:621169, 2/2)
- DSG4 (desmoglein 4): Monilethrix (ORPHA:573, very frequent); hypotrichosis 6 (OMIM:607903, 1/6)
- KRT17 (keratin 17): Pachyonychia congenita (ORPHA:2309, frequent)
- KRT6B (keratin 6B): Pachyonychia congenita (ORPHA:2309, frequent)
- KRT16 (keratin 16): pachyonychia congenita 1 (OMIM:167200); palmoplantar keratoderma, nonepidermolytic, focal 1 (OMIM:613000, 13/13); Pachyonychia congenita (ORPHA:2309, frequent)
- WNT10A (Wnt family member 10A): odonto-onycho-dermal dysplasia (OMIM:257980, 1/3)
- NLRP1 (NLR family pyrin domain containing 1): autoinflammation with arthritis and dyskeratosis (OMIM:617388, 3/3); corneal intraepithelial dyskeratosis-palmoplantar hyperkeratosis-laryngeal dyskeratosis syndrome (OMIM:615225)
- KRT86 (keratin 86): Monilethrix (ORPHA:573, very frequent)
- TRIP4 (thyroid hormone receptor interactor 4): congenital muscular dystrophy-respiratory failure-skin abnormalities-joint hyperlaxity syndrome (OMIM:617066, 4/4); Congenital muscular dystrophy-respiratory failure-skin abnormalities-joint hyperlaxity syndrome (ORPHA:486815, very frequent)
- KRT6A (keratin 6A): pachyonychia congenita 1 (OMIM:167200); pachyonychia congenita 3 (OMIM:615726, 1/7); Pachyonychia congenita (ORPHA:2309, frequent)
- CAST (calpastatin): peeling skin-leukonuchia-acral punctate keratoses-cheilitis-knuckle pads syndrome (OMIM:616295, 1/1)
- DDR2 (discoidin domain receptor tyrosine kinase 2): warburg-cinotti syndrome (OMIM:618175, 1/6)
- RHBDF2 (rhomboid 5 homolog 2): palmoplantar keratoderma-esophageal carcinoma syndrome (OMIM:148500)
- PSENEN (presenilin enhancer, gamma-secretase subunit): acne inversa, familial, 2 (OMIM:613736)
- TARS1 (threonyl-tRNA synthetase 1): trichothiodystrophy 7, nonphotosensitive (OMIM:618546)
- CDH3 (cadherin 3): congenital hypotrichosis with juvenile macular dystrophy (OMIM:601553, 1/1)
- GJB2 (gap junction protein beta 2): KID syndrome (ORPHA:477, frequent)
- LRP1 (LDL receptor related protein 1): Atrophoderma vermiculata (ORPHA:79100, frequent); Keratosis follicularis spinulosa decalvans (ORPHA:2340, frequent)
- PLOD1 (procollagen-lysine,2-oxoglutarate 5-dioxygenase 1): Ehlers-Danlos syndrome, kyphoscoliotic type 1 (OMIM:225400, 1/1)
- MBTPS1 (membrane bound transcription factor peptidase, site 1): cataract, alopecia, oral mucosal disorder, and psoriasis-like syndrome (OMIM:621252, 2/2)
- PKP1 (plakophilin 1): Ectodermal dysplasia-skin fragility syndrome (ORPHA:158668, occasional)
- GJB6 (gap junction protein beta 6): KID syndrome (ORPHA:477, frequent)
- SAT1 (spermidine/spermine N1-acetyltransferase 1): Keratosis follicularis spinulosa decalvans (ORPHA:2340, frequent)
- POFUT1 (protein O-fucosyltransferase 1): Dowling-Degos disease 2 (OMIM:615327)
- SREBF1 (sterol regulatory element binding transcription factor 1): hereditary mucoepithelial dysplasia (OMIM:158310, 7/7)
